Set: gpam
Organism: Homo sapiens
Source: Harmonizome dataset GeneRIF Biological Term Annotations
Set type: biological term
Association: gene-biological term associations from literature-supported statements describing functions of genes
Measurement: association by literature curation
glycerol-3-phosphate acyltransferase, mitochondrial. This gene encodes a mitochondrial enzyme which prefers saturated fatty acids as its substrate for the synthesis of glycerolipids. This metabolic pathway's first step is catalyzed by the encoded enzyme. Two forms for this enzyme exist, one in the mitochondria and one in the endoplasmic reticulum. Two alternatively spliced transcript variants have been described for this gene. [provided by RefSeq, Oct 2011] (NCBI Entrez Gene Database, 57678)

Genes (2):
GPAM MIR27B
